# glial cell-derived neurotrophic factor receptor signaling pathway

Organism: Xenopus laevis
Source: Gene Ontology annotations
Aspect: biological process
Evidence codes: IEA electronic annotation; ISS sequence or structural similarity

The series of molecular signals initiated by a ligand binding to a glial cell-derived neurotrophic factor receptor.

Genes annotated directly (1):
- gdnf.L (glial cell derived neurotrophic factor L homeolog): acts upstream of or within, ISS

Genes annotated directly: acts upstream of or within, IEA (4):
- sulf1.L (sulfatase 1 L homeolog)
- sulf1.S (sulfatase 1 S homeolog)
- sulf2.L (sulfatase 2 L homeolog)
- sulf2.S (sulfatase 2 S homeolog)

Identifier: GO:0035860
Synonyms: GDNF receptor signaling pathway; glial cell derived neurotrophic factor receptor signaling pathway; glial cell line-derived neurotrophic factor receptor signalling pathway; glial cell-derived neurotrophic factor receptor signalling pathway
Parent terms: is a cell surface receptor protein tyrosine kinase signaling pathway
